# Pre-Eclampsia

Organism: Homo sapiens
Source: miEAA, miRWalk Diseases mature

microRNAs (3):
hsa-miR-106a-5p hsa-miR-155-5p hsa-miR-19b-3p
